Organism: Mus musculus
Source: CellMarker 2.0
Tissue: Lymph node
Condition: normal

Marker genes (7):
- Tyrobp (TYRO protein tyrosine kinase binding protein): experiment (PMID 35332328)
- Eomes (eomesodermin): experiment (PMID 35332328)
- Klrb1c (killer cell lectin-like receptor subfamily B member 1C): experiment (PMID 35332328)
- Tbx21 (T-box 21): experiment (PMID 35332328)
- CD8: experiment (PMID 34435359)
- Prf1 (perforin 1 (pore forming protein)): experiment (PMID 35332328)
- Gzma (granzyme A): experiment (PMID 35332328)

Cell type: CD8+ T cell, Lymph node
Cell Ontology: CL:0000625
Papers: LncRNA00492 is required for marginal zone B-cell development. Immunology 2021 (PMID 34435359) | Whole-genome profiling of DNA methylation and hydroxymethylation identifies distinct regulatory programs among innate lymphocytes. Nature immunology 2022 (PMID 35332328)
